KMT2D (lysine methyltransferase 2D)
Homo sapiens, TransmiR v3, ChIP-seq

Level 1: binding at a predicted promoter (282):
hsa-mir-5093, hsa-mir-5704, hsa-mir-8076, hsa-mir-7-3, hsa-mir-3913-2, hsa-mir-301b, hsa-mir-4680, hsa-mir-4660, hsa-mir-28, hsa-mir-7854, hsa-mir-12119, hsa-mir-563, hsa-mir-10393, hsa-mir-486-1, hsa-mir-548z, hsa-mir-130b, hsa-mir-650, hsa-mir-3680-2, hsa-mir-6724-1, hsa-mir-3661, hsa-mir-4672, hsa-mir-1976, hsa-mir-4787, hsa-mir-3180-1, hsa-mir-4301,
hsa-mir-4530, hsa-mir-12135, hsa-mir-1179, hsa-mir-181d, hsa-mir-607, hsa-mir-190a, hsa-mir-492, hsa-mir-1305, hsa-mir-6129, hsa-mir-12127, hsa-mir-1184-1, hsa-mir-6746, hsa-mir-1234, hsa-mir-6081, hsa-mir-4712, hsa-mir-6875, hsa-mir-584, hsa-mir-197, hsa-mir-2682, hsa-mir-6513, hsa-mir-3907, hsa-mir-6724-2, hsa-mir-6762, hsa-mir-449c, hsa-mir-101-1,
hsa-mir-6134, hsa-mir-6724-4, hsa-mir-4667, hsa-mir-1301, hsa-mir-3714, hsa-mir-646, hsa-mir-4298, hsa-mir-551a, hsa-mir-6073, hsa-mir-9-2, hsa-mir-4757, hsa-mir-4280, hsa-mir-4514, hsa-mir-6787, hsa-mir-6504, hsa-mir-1271, hsa-mir-5692c-2, hsa-mir-3133, hsa-mir-6777, hsa-mir-4516, hsa-mir-30a, hsa-mir-146b, hsa-mir-548at, hsa-mir-3124, hsa-mir-203b,
hsa-mir-1302-5, hsa-mir-1208, hsa-mir-6784, hsa-mir-1183, hsa-mir-3196, hsa-mir-212, hsa-mir-4746, hsa-mir-3688-2, hsa-mir-642a, hsa-mir-548v, hsa-mir-3692, hsa-mir-5188, hsa-mir-3180-2, hsa-mir-5693, hsa-mir-153-1, hsa-mir-3193, hsa-mir-449a, hsa-mir-548q, hsa-mir-5684, hsa-mir-6883, hsa-mir-10396a, hsa-mir-4736, hsa-mir-6737, hsa-mir-6080, hsa-mir-6753,
hsa-mir-3928, hsa-mir-5191, hsa-mir-4648, hsa-mir-4716, hsa-mir-4683, hsa-mir-330, hsa-mir-181c, hsa-mir-9903, hsa-mir-12122, hsa-mir-5571, hsa-mir-4451, hsa-mir-6796, hsa-mir-3914-1, hsa-mir-8089, hsa-mir-125b-1, hsa-mir-548ak, hsa-mir-339, hsa-mir-6732, hsa-mir-6511a-2, hsa-mir-568, hsa-mir-6724-3, hsa-mir-219a-1, hsa-mir-615, hsa-mir-6074, hsa-mir-6090,
hsa-mir-12136, hsa-mir-9986, hsa-mir-3614, hsa-mir-2861, hsa-mir-10392, hsa-mir-1284, hsa-mir-4632, hsa-mir-106b, hsa-mir-12128, hsa-mir-548o, hsa-mir-181a-2, hsa-mir-3178, hsa-mir-3619, hsa-mir-5010, hsa-mir-3150b, hsa-mir-6736, hsa-mir-7-2, hsa-mir-4665, hsa-mir-3197, hsa-mir-4728, hsa-mir-4487, hsa-mir-1913, hsa-mir-4674, hsa-mir-141, hsa-mir-4285,
hsa-mir-10394, hsa-mir-139, hsa-mir-5194, hsa-mir-6810, hsa-mir-296, hsa-mir-9898, hsa-mir-5584, hsa-mir-4442, hsa-mir-3159, hsa-mir-7112, hsa-mir-6730, hsa-mir-5787, hsa-mir-10396b, hsa-mir-1470, hsa-mir-3927, hsa-mir-3913-1, hsa-mir-548f-3, hsa-mir-151a, hsa-mir-3960, hsa-mir-7846, hsa-mir-4645, hsa-mir-3184, hsa-mir-3649, hsa-mir-6075, hsa-mir-661,
hsa-mir-200c, hsa-mir-3648-2, hsa-mir-23a, hsa-mir-4526, hsa-mir-548h-2, hsa-mir-629, hsa-mir-6829, hsa-mir-449b, hsa-mir-6860, hsa-mir-4803, hsa-mir-564, hsa-mir-3198-2, hsa-mir-4439, hsa-mir-6076, hsa-mir-298, hsa-mir-10397, hsa-mir-5703, hsa-mir-3183, hsa-mir-10526, hsa-mir-6089-1, hsa-mir-15a, hsa-mir-33b, hsa-mir-6773, hsa-mir-16-1, hsa-mir-4489,
hsa-mir-1255a, hsa-mir-6863, hsa-mir-24-1, hsa-mir-9-3, hsa-mir-335, hsa-mir-760, hsa-mir-4669, hsa-mir-5190, hsa-mir-3180-5, hsa-mir-3671, hsa-mir-129-2, hsa-mir-4522, hsa-mir-3143, hsa-mir-1293, hsa-mir-4734, hsa-mir-6754, hsa-mir-1225, hsa-mir-378h, hsa-mir-3190, hsa-mir-3678, hsa-mir-3648-1, hsa-mir-10401, hsa-mir-1302-3, hsa-mir-4256, hsa-mir-5087,
hsa-mir-1843, hsa-mir-3665, hsa-mir-25, hsa-mir-320e, hsa-mir-4759, hsa-mir-8075, hsa-mir-3180-3, hsa-mir-4496, hsa-mir-27a, hsa-mir-23b, hsa-mir-10398, hsa-mir-4796, hsa-mir-181b-2, hsa-mir-4323, hsa-mir-651, hsa-mir-4729, hsa-mir-4425, hsa-mir-1302-2, hsa-mir-3613, hsa-mir-4754, hsa-mir-132, hsa-mir-612, hsa-mir-639, hsa-mir-7152, hsa-mir-5195,
hsa-mir-10400, hsa-mir-4638, hsa-mir-6859-2, hsa-mir-4758, hsa-mir-3609, hsa-mir-3919, hsa-mir-1302-9, hsa-mir-93, hsa-mir-27b, hsa-mir-7850, hsa-mir-3202-1, hsa-mir-6770-2, hsa-mir-4520-2, hsa-mir-4429, hsa-mir-5004, hsa-mir-4260, hsa-mir-10395, hsa-mir-1538, hsa-mir-7107, hsa-mir-4726, hsa-mir-6717, hsa-mir-670, hsa-mir-8066, hsa-mir-3186, hsa-mir-1302-10,
hsa-mir-6510, hsa-mir-6842, hsa-mir-3188, hsa-mir-24-2, hsa-mir-3667, hsa-mir-10525, hsa-mir-6529

Level 2: binding at a promoter supported by high-throughput data (548):
hsa-let-7a-1, hsa-let-7a-2, hsa-let-7a-3, hsa-let-7b, hsa-let-7d, hsa-let-7e, hsa-let-7f-1, hsa-let-7g, hsa-let-7i, hsa-mir-100, hsa-mir-101-2, hsa-mir-103a-1, hsa-mir-103a-2, hsa-mir-107, hsa-mir-1178, hsa-mir-1180, hsa-mir-1200, hsa-mir-1226, hsa-mir-1227, hsa-mir-1229, hsa-mir-1231, hsa-mir-1236, hsa-mir-1244-1, hsa-mir-1248, hsa-mir-1249,
hsa-mir-1253, hsa-mir-1254-1, hsa-mir-1255b-2, hsa-mir-1256, hsa-mir-125a, hsa-mir-1268b, hsa-mir-1273c, hsa-mir-1273d, hsa-mir-1276, hsa-mir-1277, hsa-mir-1278, hsa-mir-128-1, hsa-mir-1281, hsa-mir-1285-1, hsa-mir-1288, hsa-mir-1289-1, hsa-mir-1290, hsa-mir-1291, hsa-mir-1292, hsa-mir-1294, hsa-mir-1296, hsa-mir-1302-11, hsa-mir-1302-4, hsa-mir-1303, hsa-mir-1304,
hsa-mir-1306, hsa-mir-1307, hsa-mir-1322, hsa-mir-1343, hsa-mir-135b, hsa-mir-138-1, hsa-mir-140, hsa-mir-142, hsa-mir-146a, hsa-mir-148b, hsa-mir-149, hsa-mir-1537, hsa-mir-1539, hsa-mir-15b, hsa-mir-16-2, hsa-mir-17, hsa-mir-1825, hsa-mir-185, hsa-mir-186, hsa-mir-18a, hsa-mir-1909, hsa-mir-191, hsa-mir-1914, hsa-mir-1915, hsa-mir-193a,
hsa-mir-193b, hsa-mir-196a-1, hsa-mir-19a, hsa-mir-19b-1, hsa-mir-203a, hsa-mir-20a, hsa-mir-21, hsa-mir-210, hsa-mir-2110, hsa-mir-216b, hsa-mir-22, hsa-mir-2276, hsa-mir-2277, hsa-mir-2278, hsa-mir-2467, hsa-mir-26a-2, hsa-mir-26b, hsa-mir-2909, hsa-mir-29a, hsa-mir-29b-1, hsa-mir-29b-2, hsa-mir-29c, hsa-mir-301a, hsa-mir-3064, hsa-mir-30b,
hsa-mir-30c-1, hsa-mir-30d, hsa-mir-30e, hsa-mir-31, hsa-mir-3115, hsa-mir-3121, hsa-mir-3122, hsa-mir-3128, hsa-mir-3130-2, hsa-mir-3132, hsa-mir-3134, hsa-mir-3135a, hsa-mir-3136, hsa-mir-3137, hsa-mir-3138, hsa-mir-3139, hsa-mir-3140, hsa-mir-3142, hsa-mir-3146, hsa-mir-3150a, hsa-mir-3153, hsa-mir-3157, hsa-mir-3158-1, hsa-mir-3160-1, hsa-mir-3162,
hsa-mir-3163, hsa-mir-3165, hsa-mir-3173, hsa-mir-3176, hsa-mir-3177, hsa-mir-3181, hsa-mir-3192, hsa-mir-3199-2, hsa-mir-32, hsa-mir-320a, hsa-mir-320b-2, hsa-mir-324, hsa-mir-33a, hsa-mir-342, hsa-mir-3605, hsa-mir-3607, hsa-mir-3610, hsa-mir-3611, hsa-mir-3615, hsa-mir-3618, hsa-mir-3620, hsa-mir-3651, hsa-mir-3652, hsa-mir-3653, hsa-mir-3654,
hsa-mir-3655, hsa-mir-3656, hsa-mir-3657, hsa-mir-3658, hsa-mir-365a, hsa-mir-365b, hsa-mir-3662, hsa-mir-3677, hsa-mir-3679, hsa-mir-3680-1, hsa-mir-3684, hsa-mir-3691, hsa-mir-378d-2, hsa-mir-378e, hsa-mir-3909, hsa-mir-3912, hsa-mir-3916, hsa-mir-3917, hsa-mir-3922, hsa-mir-3926-1, hsa-mir-3939, hsa-mir-3940, hsa-mir-3941, hsa-mir-3942, hsa-mir-3944,
hsa-mir-423, hsa-mir-425, hsa-mir-4258, hsa-mir-4263, hsa-mir-4293, hsa-mir-4295, hsa-mir-4315-1, hsa-mir-4315-2, hsa-mir-4326, hsa-mir-4422, hsa-mir-4424, hsa-mir-4434, hsa-mir-4435-1, hsa-mir-4435-2, hsa-mir-4438, hsa-mir-4440, hsa-mir-4441, hsa-mir-4444-1, hsa-mir-4448, hsa-mir-4449, hsa-mir-4452, hsa-mir-4453, hsa-mir-4457, hsa-mir-4459, hsa-mir-4461,
hsa-mir-4467, hsa-mir-4470, hsa-mir-4479, hsa-mir-4480, hsa-mir-4482, hsa-mir-4485, hsa-mir-4498, hsa-mir-4500, hsa-mir-4504, hsa-mir-4506, hsa-mir-4511, hsa-mir-4512, hsa-mir-4515, hsa-mir-4517, hsa-mir-4518, hsa-mir-4519, hsa-mir-4523, hsa-mir-4525, hsa-mir-4534, hsa-mir-454, hsa-mir-4634, hsa-mir-4639, hsa-mir-4641, hsa-mir-4642, hsa-mir-4644,
hsa-mir-4646, hsa-mir-4647, hsa-mir-4651, hsa-mir-4653, hsa-mir-4655, hsa-mir-4657, hsa-mir-4658, hsa-mir-4659a, hsa-mir-4663, hsa-mir-4666a, hsa-mir-4668, hsa-mir-4673, hsa-mir-4676, hsa-mir-4677, hsa-mir-4681, hsa-mir-4684, hsa-mir-4685, hsa-mir-4688, hsa-mir-4690, hsa-mir-4691, hsa-mir-4695, hsa-mir-4700, hsa-mir-4706, hsa-mir-4707, hsa-mir-4709,
hsa-mir-4720, hsa-mir-4721, hsa-mir-4723, hsa-mir-4725, hsa-mir-4727, hsa-mir-4730, hsa-mir-4738, hsa-mir-4741, hsa-mir-4742, hsa-mir-4744, hsa-mir-4745, hsa-mir-4748, hsa-mir-4749, hsa-mir-4750, hsa-mir-4751, hsa-mir-4753, hsa-mir-4755, hsa-mir-4756, hsa-mir-4761, hsa-mir-4762, hsa-mir-4763, hsa-mir-4765, hsa-mir-4766, hsa-mir-4771-2, hsa-mir-4777,
hsa-mir-4779, hsa-mir-4781, hsa-mir-4782, hsa-mir-4784, hsa-mir-4786, hsa-mir-4793, hsa-mir-4795, hsa-mir-4797, hsa-mir-4799, hsa-mir-4800, hsa-mir-4802, hsa-mir-4804, hsa-mir-484, hsa-mir-491, hsa-mir-4999, hsa-mir-5000, hsa-mir-5001, hsa-mir-5006, hsa-mir-5009, hsa-mir-5047, hsa-mir-5088, hsa-mir-5089, hsa-mir-5090, hsa-mir-5091, hsa-mir-5094,
hsa-mir-5096, hsa-mir-5187, hsa-mir-544b, hsa-mir-548a-3, hsa-mir-548al, hsa-mir-548ar, hsa-mir-548as, hsa-mir-548aw, hsa-mir-548b, hsa-mir-548bb, hsa-mir-548c, hsa-mir-548d-1, hsa-mir-548e, hsa-mir-548j, hsa-mir-548l, hsa-mir-548n, hsa-mir-548o-2, hsa-mir-548s, hsa-mir-548u, hsa-mir-550a-1, hsa-mir-550a-2, hsa-mir-553, hsa-mir-555, hsa-mir-558, hsa-mir-5581,
hsa-mir-5582, hsa-mir-5585, hsa-mir-5587, hsa-mir-559, hsa-mir-562, hsa-mir-5682, hsa-mir-5690, hsa-mir-5692b, hsa-mir-5695, hsa-mir-5697, hsa-mir-5702, hsa-mir-5706, hsa-mir-571, hsa-mir-574, hsa-mir-576, hsa-mir-578, hsa-mir-579, hsa-mir-580, hsa-mir-581, hsa-mir-586, hsa-mir-588, hsa-mir-589, hsa-mir-590, hsa-mir-593, hsa-mir-597,
hsa-mir-598, hsa-mir-601, hsa-mir-6070, hsa-mir-6079, hsa-mir-609, hsa-mir-611, hsa-mir-6125, hsa-mir-613, hsa-mir-6133, hsa-mir-614, hsa-mir-616, hsa-mir-621, hsa-mir-624, hsa-mir-625, hsa-mir-627, hsa-mir-628, hsa-mir-630, hsa-mir-632, hsa-mir-635, hsa-mir-636, hsa-mir-637, hsa-mir-638, hsa-mir-640, hsa-mir-641, hsa-mir-643,
hsa-mir-644a, hsa-mir-647, hsa-mir-648, hsa-mir-6501, hsa-mir-6505, hsa-mir-6506, hsa-mir-6508, hsa-mir-6509, hsa-mir-6511a-1, hsa-mir-6511b-1, hsa-mir-6514, hsa-mir-6515, hsa-mir-6516, hsa-mir-658, hsa-mir-659, hsa-mir-671, hsa-mir-6719, hsa-mir-6726, hsa-mir-6727, hsa-mir-6728, hsa-mir-6729, hsa-mir-6731, hsa-mir-6733, hsa-mir-6734, hsa-mir-6735,
hsa-mir-6738, hsa-mir-6739, hsa-mir-6741, hsa-mir-6742, hsa-mir-6743, hsa-mir-6747, hsa-mir-6748, hsa-mir-6749, hsa-mir-6750, hsa-mir-6751, hsa-mir-6752, hsa-mir-6755, hsa-mir-6758, hsa-mir-6759, hsa-mir-6763, hsa-mir-6764, hsa-mir-6766, hsa-mir-6767, hsa-mir-6768, hsa-mir-6769a, hsa-mir-6770-1, hsa-mir-6770-3, hsa-mir-6772, hsa-mir-6774, hsa-mir-6775,
hsa-mir-6776, hsa-mir-6780a, hsa-mir-6780b, hsa-mir-6781, hsa-mir-6783, hsa-mir-6785, hsa-mir-6786, hsa-mir-6789, hsa-mir-6790, hsa-mir-6791, hsa-mir-6793, hsa-mir-6797, hsa-mir-6798, hsa-mir-6799, hsa-mir-6800, hsa-mir-6801, hsa-mir-6802, hsa-mir-6803, hsa-mir-6804, hsa-mir-6805, hsa-mir-6806, hsa-mir-6807, hsa-mir-6812, hsa-mir-6816, hsa-mir-6817,
hsa-mir-6818, hsa-mir-6819, hsa-mir-6820, hsa-mir-6821, hsa-mir-6822, hsa-mir-6823, hsa-mir-6824, hsa-mir-6825, hsa-mir-6826, hsa-mir-6827, hsa-mir-6831, hsa-mir-6832, hsa-mir-6834, hsa-mir-6835, hsa-mir-6836, hsa-mir-6837, hsa-mir-6838, hsa-mir-6839, hsa-mir-6840, hsa-mir-6844, hsa-mir-6847, hsa-mir-6848, hsa-mir-6849, hsa-mir-6850, hsa-mir-6851,
hsa-mir-6852, hsa-mir-6853, hsa-mir-6854, hsa-mir-6855, hsa-mir-6856, hsa-mir-6857, hsa-mir-6859-1, hsa-mir-6859-3, hsa-mir-6861, hsa-mir-6862-1, hsa-mir-6862-2, hsa-mir-6864, hsa-mir-6865, hsa-mir-6866, hsa-mir-6868, hsa-mir-6869, hsa-mir-6872, hsa-mir-6873, hsa-mir-6874, hsa-mir-6877, hsa-mir-6878, hsa-mir-6879, hsa-mir-6882, hsa-mir-6884, hsa-mir-6885,
hsa-mir-6886, hsa-mir-6889, hsa-mir-6890, hsa-mir-6892, hsa-mir-6893, hsa-mir-6894, hsa-mir-6895, hsa-mir-7-1, hsa-mir-7106, hsa-mir-7108, hsa-mir-7109, hsa-mir-7111, hsa-mir-7113, hsa-mir-7150, hsa-mir-7161, hsa-mir-744, hsa-mir-761, hsa-mir-762, hsa-mir-765, hsa-mir-766, hsa-mir-769, hsa-mir-7705, hsa-mir-7706, hsa-mir-7847, hsa-mir-7851,
hsa-mir-7853, hsa-mir-7856, hsa-mir-7974, hsa-mir-7976, hsa-mir-8055, hsa-mir-8064, hsa-mir-8072, hsa-mir-8077, hsa-mir-8085, hsa-mir-8086, hsa-mir-877, hsa-mir-922, hsa-mir-92a-1, hsa-mir-92b, hsa-mir-933, hsa-mir-935, hsa-mir-937, hsa-mir-939, hsa-mir-940, hsa-mir-942, hsa-mir-943, hsa-mir-95, hsa-mir-99b
